Relations of Homo sapiens DNAJB14 in MSigDB transcription factor motif sets, through Pathway Commons

DNAJB14 has its expression controlled by CEBPA; FOXO4.